# calyx of Held

Organism: Bos taurus
Source: Gene Ontology annotations
Aspect: cellular component
Evidence codes: IEA electronic annotation; ISS sequence or structural similarity

The terminal specialization of a calyciferous axon which forms large synapses in the mammalian auditory central nervous system.

Genes annotated directly (2):
- UNC13C (unc-13 homolog C): located in, IEA
- TPRG1L (tumor protein p63 regulated 1 like): located in, ISS

Genes annotated directly: is active in, IEA (8):
ACTG1, CALM2, TSPOAP1, ITSN1, PRKCB, ACTB, NOS1, CPLX2

Identifier: GO:0044305
Parent terms: is a axon terminus
